brachydactyly-syndactyly syndrome
Xenopus laevis, Alliance of Genome Resources disease annotations

A syndrome that is characterized by brachydactyly and syndactyly, has material basis in heterozygous mutation in the HOXD13 gene on chromosome 2q31.

Identifier: DOID:0050689
Synonyms: BDSD
Parent terms: is a brachydactyly; is a autosomal dominant disease; is a syndactyly; is a syndrome
Evidence codes: IEA electronic annotation

Associated genes (2):
- hoxd13.L (homeobox D13 L homeolog): implicated via orthology, IEA based on HOXD13 (Hsa)
- hoxd13.S (homeobox D13 S homeolog): implicated via orthology, IEA based on HOXD13 (Hsa)
